Organism: Homo sapiens
Source: Enrichr library Rare Diseases GeneRIF Gene Lists
Set type: genes associated with a disease
Resource: https://www.ncbi.nlm.nih.gov/gene/about-generif

Genes (12):
- MMP9 (matrix metallopeptidase 9)
- MMP1 (matrix metallopeptidase 1)
- TNFSF11 (TNF superfamily member 11)
- VEGFA (vascular endothelial growth factor A)
- TNFRSF11B (TNF receptor superfamily member 11b)
- GNAS (GNAS complex locus)
- MMP2 (matrix metallopeptidase 2)
- PRKAR1A (protein kinase cAMP-dependent type I regulatory subunit alpha)
- ORM1 (orosomucoid 1)
- PECAM1 (platelet and endothelial cell adhesion molecule 1)
- TNFRSF11A (TNF receptor superfamily member 11a)
- IGF1R (insulin like growth factor 1 receptor)

Gene list: Odontogenic myxoma
